# PMC4667402 F2

Organism: Homo sapiens
Source: Enrichr library PFOCR Pathways 2023
Set type: genes read from a pathway figure of a published paper
Resource: https://pfocr.wikipathways.org/

Genes (51):
- ACTA2 (actin alpha 2, smooth muscle)
- ACTN2 (actinin alpha 2)
- ATG12 (autophagy related 12)
- DES (desmin)
- DMD (dystrophin)
- HERC2 (HECT and RLD domain containing E3 ubiquitin protein ligase 2)
- MYBPC2 (myosin binding protein C2)
- MYBPC3 (myosin binding protein C3)
- MYH10 (myosin heavy chain 10)
- MYH2 (myosin heavy chain 2)
- MYL2 (myosin light chain 2)
- MYOD1 (myogenic differentiation 1)
- NES (nestin)
- PRH2 (proline rich protein HaeIII subfamily 2)
- PSMA1 (proteasome 20S subunit alpha 1)
- PSMA2 (proteasome 20S subunit alpha 2)
- PSMB1 (proteasome 20S subunit beta 1)
- PSMB10 (proteasome 20S subunit beta 10)
- PSMB2 (proteasome 20S subunit beta 2)
- PSMB4 (proteasome 20S subunit beta 4)
- PSMB6 (proteasome 20S subunit beta 6)
- PSMB7 (proteasome 20S subunit beta 7)
- PSMC2 (proteasome 26S subunit, ATPase 2)
- PSMC3 (proteasome 26S subunit, ATPase 3)
- PSMD1 (proteasome 26S subunit, non-ATPase 1)
- PSMD10 (proteasome 26S subunit, non-ATPase 10)
- PSMD11 (proteasome 26S subunit, non-ATPase 11)
- PSMD14 (proteasome 26S subunit, non-ATPase 14)
- PSMD2 (proteasome 26S subunit ubiquitin receptor, non-ATPase 2)
- PSMD4 (proteasome 26S subunit ubiquitin receptor, non-ATPase 4)
- PSMD7 (proteasome 26S subunit, non-ATPase 7)
- RPN1 (ribophorin I)
- RPN2 (ribophorin II)
- SMAD2 (SMAD family member 2)
- TMOD1 (tropomodulin 1)
- TNN (tenascin N)
- TNNC1 (troponin C1, slow skeletal and cardiac type)
- TNNC2 (troponin C2, fast skeletal type)
- TNNT1 (troponin T1, slow skeletal type)
- TNNT2 (troponin T2, cardiac type)
- TNNT3 (troponin T3, fast skeletal type)
- TPM1 (tropomyosin 1)
- TPM2 (tropomyosin 2)
- TPM3 (tropomyosin 3)
- TPM4 (tropomyosin 4)
- UBC (ubiquitin C)
- UBE4B (ubiquitination factor E4B)
- UCHL3 (ubiquitin C-terminal hydrolase L3)
- ULK2 (unc-51 like autophagy activating kinase 2)
- UVRAG (UV radiation resistance associated)
- VIM (vimentin)

Study: PMC4667402
